Organism: Homo sapiens
Source: Enrichr library Jensen TISSUES
Set type: genes or proteins expressed in a tissue or cell type
Resource: http://tissues.jensenlab.org/

Genes (14):
- BGLAP (bone gamma-carboxyglutamate protein)
- BTRC (beta-transducin repeat containing E3 ubiquitin protein ligase)
- CCL15 (C-C motif chemokine ligand 15)
- CCL15-CCL14 (CCL15-CCL14 readthrough (NMD candidate))
- CCR1 (C-C motif chemokine receptor 1)
- CCR5 (C-C motif chemokine receptor 5)
- CDC34 (cell division cycle 34, ubiquitin conjugating enzyme)
- CXCR4 (C-X-C motif chemokine receptor 4)
- HMOX1 (heme oxygenase 1)
- MET (MET proto-oncogene, receptor tyrosine kinase)
- ROS1 (ROS proto-oncogene 1, receptor tyrosine kinase)
- SKA2 (spindle and kinetochore associated complex subunit 2)
- TPR (translocated promoter region, nuclear basket protein)
- TRIM66 (tripartite motif containing 66)

Gene set: HOS_cell
